PMC6797235-pgen.1008409.s002.xlsx-2 Filtering Recessive AR XLR-Gene AR
Homo sapiens, Enrichr library Rummagene transcription factors

Study: PMC6797235
Set type: gene sets mined from supplementary tables of open-access papers
Resource: https://rummagene.com/

Genes (36):
- ABCB6 (ATP binding cassette subfamily B member 6 (LAN blood group))
- ATRX (ATRX chromatin remodeler)
- BLK (BLK proto-oncogene, Src family tyrosine kinase)
- BRCA2 (BRCA2 DNA repair associated)
- CHM (CHM Rab escort protein)
- CLCN1 (chloride voltage-gated channel 1)
- CLCN2 (chloride voltage-gated channel 2)
- COL4A3 (collagen type IV alpha 3 chain)
- COL7A1 (collagen type VII alpha 1 chain)
- FIG4 (FIG4 phosphoinositide 5-phosphatase)
- FZD4 (frizzled class receptor 4)
- GJB1 (gap junction protein beta 1)
- IKBKG (inhibitor of nuclear factor kappa B kinase regulatory subunit gamma)
- INSL3 (insulin like 3)
- KRT8 (keratin 8)
- KRT81 (keratin 81)
- LRRK2 (leucine rich repeat kinase 2)
- MAGT1 (magnesium transporter 1)
- MAP3K1 (mitogen-activated protein kinase kinase kinase 1)
- MEF2A (myocyte enhancer factor 2A)
- MME (membrane metalloendopeptidase)
- NOBOX (NOBOX oogenesis homeobox)
- PDE11A (phosphodiesterase 11A)
- PER3 (period circadian regulator 3)
- PTGIS (prostaglandin I2 synthase)
- RNASEL (ribonuclease L)
- SCNN1B (sodium channel epithelial 1 subunit beta)
- SERPIND1 (serpin family D member 1)
- SH2B3 (SH2B adaptor protein 3)
- SLC9A6 (solute carrier family 9 member A6)
- SPTA1 (spectrin alpha, erythrocytic 1)
- TGFBI (transforming growth factor beta induced)
- TNFRSF13B (TNF receptor superfamily member 13B)
- TUBB2B (tubulin beta 2B class IIb)
- VWF (von Willebrand factor)
- ZEB1 (zinc finger E-box binding homeobox 1)
